Relations of Homo sapiens LRRC14 in curated interaction databases, through Pathway Commons

LRRC14 interacts with CHUK (BioGRID) [PMID 27426725]; COPS3 (BioGRID) [PMID 19295130, 33961781]; COPS4 (BioGRID) [PMID 19295130]; COPS5 (IntAct/BioGRID) [PMID 19615732, 21145461, 31950832]; COPS6 (IntAct/BioGRID) [PMID 19295130, 19615732, 21145461]; CUL2 (IntAct/BioGRID) [PMID 19295130, 21145461, 33961781]; ELOB (IntAct/BioGRID) [PMID 19295130, 21145461, 31253590]; ELOC (IntAct/BioGRID) [PMID 19295130, 21145461]; IKBKB (BioGRID) [PMID 27426725]; PRNP (BioGRID) [PMID 36543142]; RBX1 (BioGRID) [PMID 19295130]; TOP3B (BioGRID) [PMID 35748872]; TRIM67 (BioGRID) [PMID 36215168].